# Caspan

Organism: Homo sapiens
Source: DSigDB
Evidence: PubChem bioassay activity

Targets (14):
- ALDH1A1 (aldehyde dehydrogenase 1 family member A1): Potency 0.7079 uM
- ALOX15 (arachidonate 15-lipoxygenase): Potency 15.8489 uM
- CYP19A1 (cytochrome P450 family 19 subfamily A member 1): Potency 27.2227 uM
- ESR1 (estrogen receptor 1): Potency 39.8107 uM
- GNAI1 (G protein subunit alpha i1)
- HSPB1 (heat shock protein family B (small) member 1): Ratio Potency (uM) 51.7534 uM
- KCNH2 (potassium voltage-gated channel subfamily H member 2): Potency 25.1189 uM
- NFE2L2 (NFE2 like bZIP transcription factor 2): Potency 23.7101 uM
- NR3C1 (nuclear receptor subfamily 3 group C member 1): Potency 11.2202 uM
- PPARG (peroxisome proliferator activated receptor gamma): Ratio Potency (uM) 0.836128 uM
- RGS12 (regulator of G protein signaling 12)
- RXRA (retinoid X receptor alpha): Potency 2.2387 uM
- TP53 (tumor protein p53): Potency 15.8489 uM
- VDR (vitamin D receptor): Potency 3.1623 uM
